Organism: Homo sapiens
Source: HGNC gene groups

Members (1):
- NPSR1

Gene group: Neuropeptide S receptor (NPSR)
The neuropeptide S receptor ( NPSR ) is a member of the G-protein coupled receptor superfamily of integral membrane proteins which binds neuropeptide S (NPS). It was formerly an orphan receptor, GPR154, until the discovery of neuropeptide S as the endogenous ligand.  In the CNS, activation of the NPSR by NPS promotes arousal and anxiolytic -like effects.   In addition, mututations in NPSR have been linked to a susceptibility to asthma. Hence NPSR has also been called GPRA (G protein-coupled receptor for asthma susceptibility). Activation of NPSR in the airway epithelium has a number of effects including upregulation of matrix metalloproteinases which are involved in the pathogenesis of asthma.   This gene is a member of the G protein-coupled receptor 1 family and encodes a plasma membrane protein. Increased expression of this gene in ciliated cells of the respiratory epithelium and in bronchial smooth muscle cells is associated with asthma. Mutations in this gene have also been associated with this disease. Alternatively spliced variants which encode different protein isoforms have been described; however, not all variants have been fully characterized.
Identifier: HGNC group 241
Parent terms: subgroup of Peptide receptors
